# Meis1 (Meis homeobox 1) (part 6 of 7)

Organism: Mus musculus
Source: UniBind robust binding sites
Method: ChIP-seq peaks with a well-placed motif match, within 1000 bases of a transcription start site; from most of the collection's experiments

Genes with a site, most supported first, continued:
Pi16, Fgd2, Rnf8, ENSMUSG00000098374, ENSMUSG00000117376, Ccdc167, ENSMUSG00000117434, ENSMUSG00000086534, Gm50017, Gm22327, Gm50018, Zfand3, Gm50019, ENSMUSG00000103207, ENSMUSG00000117760, Gm50248, ENSMUSG00000089622, Tff1, Ubash3a, ENSMUSG00000013562, Cbs, Akap8, ENSMUSG00000084600, A530088E08Rik, Cyp4f17,
Cyp4f16, Gm50036, Zfp870, Cyp4f14, Zfp952, Zfp101, Pram1, Marchf2, Rab11b, ENSMUSG00000090952, Cd320, Tapbp, Gm19412, Pfdn6, Wdr46, H2-K2, ENSMUSG00000092512, AA388235, H2-K1, Ring1, Mir219a-1, Gm26940, Mir219c, BC051537, Gm50335,
Gm20493, H2-DMa, H2-DMb2, H2-DMb1, H2-Aa, ENSMUSG00000092415, Btnl2, Gpsm3, Agpat1, Ppt2, Gm20460, Atf6b, Dxo, Whr1, Mir6972, Ehmt2, Neu1, Hspa1l, Hspa1a, Lsm2, ENSMUSG00000073415, Vars1, Abhd16a, Ly6g5b, D17H6S53E,
Gm20522, Bag6, Aif1, Lst1, Ltb, Mir6973a, Gm16181, Gm25128, Mir8094, H2-D1, H2-Q3, H2-Q4, ENSMUSG00000079505, Cchcr1, Tcf19, Ier3, Ppp1r18, Atat1, Mrps18b, Ppp1r10, Abcf1, Gnl1, Prr3, ENSMUSG00000092368, H2-T23,
H2-T13, ENSMUSG00000073405, BC023719, H2-T10, ENSMUSG00000092277, ENSMUSG00000092240, Trim39, Gm20451, Trim26, H2-M3, Crisp2, Cenpq, Mmut, Adgrf2, Slc25a27, Cyp39a1, Gm49872, Runx2, ENSMUSG00000073394, Drc5, Tmem151b, Nfkbie, Hsp90ab1, Mymx, Gm25008,
Gm49805, Rsph9, Mad2l1bp, Polr1c, Yipf3, Lrrc73, Ttbk1, Cul9, Ptk7, Pex6, Cnpy3, Pex39, Rpl7l1, Mrps10, Usp49, Tomm6, Tomm6os, Gm21981, Frs3, Mdfi, n-R5s28, Trem5, Trem4, Trem3, Trem2,
Apobec2, Tspo2, Lrfn2, Mocs1, Gm20540, Kif6, Gm9191, Satb1, Ckb-ps2, Hcfc1r1-ps2, Ebi3, Yju2, Gm16712, Mpnd, Lrg1, Tnfaip8l1, Mir7b, A230051N06Rik, Plin3, Uhrf1, Rpl36, Catsperd, Ranbp3, Nrtn, Rfx2,
Acsbg2, Mllt1, Crb3, Tnfsf9, Gm11110, Mir6978, Gpr108, Trip10, Adgre1, Nudt12, Gm17133, Dreh, Gm49871, Twsg1, Ddx11, Rab12, Arhgap28, Zbtb14, Dlgap1, Emilin2, Ndc80, Mettl4-ps1, ENSMUSG00000081492, Gm9316, Memo1,
Spast, Ttc27, Crim1, ENSMUSG00000117648, ENSMUSG00000092979, Vit, Sult6b1, Gm26957, ENSMUSG00000117047, Gm17315, Rmdn2, Gm49985, Gm6552, Hnrnpll, Srsf7, Ttc39d, Arhgef33, Gm10190, Sos1, Cdkl4, Thumpd2, Slc8a1, Kcng3, Haao, ENSMUSG00000088193,
ENSMUSG00000117421, ENSMUSG00000117446, Gm19696, Dync2li1, Gm49969, Gm49979, Lrpprc, ENSMUSG00000100345, ENSMUSG00000117628, Gm24648, Socs5, Gm15978, Epcam, Fbxo11, Gm22542, Gm38109, ENSMUSG00000117566, ENSMUSG00000073367, 4930480K15Rik, ENSMUSG00000071033, ENSMUSG00000105477, Gm50089, Gm7400, Map3k8, 4833419F23Rik,
Gm50096, Jcad, Zeb1, ENSMUSG00000063087, ENSMUSG00000103138, Gm34804, ENSMUSG00000117548, Mir1893, Gm28529, ENSMUSG00000117359, Wac, ENSMUSG00000117505, Fzd8, Ccny, Rock1, Gata6, Cables1, Ankrd29, Lama3, Gm29200, Ttc39c, Gm50063, ENSMUSG00000117573, Cabyr, Gm50093,
Gm29992, ENSMUSG00000117613, A830021F12Rik, Cdh2, Gm15328, Dsg4, Klhl14, 4930426D05Rik, Asxl3, Zfp35, Ino80c, Galnt1, Gm38410, Mir187, Fhod3, ENSMUSG00000054745, Tpgs2, AW554918, Gm16558, Celf4, Gm23674, Gm49980, Sap130, Polr2d, Gm26533,
Sft2d3, Lims2, Proc, Mir6361, ENSMUSG00000088077, Nrep, Gm10549, Epb41l4a, Gm24432, Reep5, Pkd2l2, Fam13b, Cdc23, ENSMUSG00000078240, Fam53c, Egr1, ENSMUSG00000118380, Ctnna1, Lrrtm2, Gm50146, Sting1, Nrg2, Pfdn1, Pcdhac1, Gm10544,
Pcdhb11, Pcdhgc4, Hdac3, Rell2, Fchsd1, Arap3, ENSMUSG00000118056, Gnpda1, Ndfip1, ENSMUSG00000099488, ENSMUSG00000083766, Arhgap26, Gm50396, Sh3rf2, Plac8l1, Pou4f3, ENSMUSG00000117926, Ppp2r2b, Stk32a, Dpysl3, Gm10267, Dcp2, ENSMUSG00000118074, Pggt1b, Ccdc112,
Gm4840, Fem1c, Ticam2, Ap3s1, Atg12, ENSMUSG00000117429, Lvrn, ENSMUSG00000117411, Commd10, ENSMUSG00000117588, Gm5095, Hsd17b4, Srfbp1, ENSMUSG00000118195, Prdm6, Gm19466, Gm50366, ENSMUSG00000104521, Gm37828, Gm24514, Gm8642, Phax, Aldh7a1, ENSMUSG00000118153, Marchf3,
Ctxn3, Gm19519, Fbn2, Slc27a6, Isoc1, Cd74, Tcof1, Pdgfrb, Hmgxb3, ENSMUSG00000093026, Mir378a, Gm46637, Lncbate10, Bvht, Grpel2, 1500015A07Rik, Afap1l1, Apcdd1, Gm50128, Gm50104, Gm50354, Gm50353, ENSMUSG00000118017, ENSMUSG00000118101, Gm22567,
Gm50246, ENSMUSG00000117860, Zfp532, Gm37643, Lman1, Ccbe1, Gm15958, Pmaip1, Gm50157, Gnal, Afg3l2, Seh1l, Gm26910, Ldlrad4, Mc2r, Gm30641, 4930546C10Rik, Gm4402, Gm50219, ENSMUSG00000117984, ENSMUSG00000065922, Mex3c, ENSMUSG00000076941, Smad4, Me2,
Cfap53, Rpl17, Gm23301, Gm26202, Snord58b, Gm20544, 2900057B20Rik, Skor2, Hdhd2, Pias2, St8sia5, ENSMUSG00000073532, Ark2c, Ark2n, ENSMUSG00000056682, A330094K24Rik, F830208F22Rik, ENSMUSG00000087838, Siglec15, Nfatc1, Galr1, Gm50347, Gm50355, Gm30889, Gm52988,
ENSMUSG00000088143, Gm31265, Gm50415, Gm50419, Ptgr3, ENSMUSG00000089410, ENSMUSG00000088070, Cyb5a, Timm21, Neto1, Socs6, Gal, Gm48683, Lrp5, Tcirg1, Ndufs8, Gm50327, Unc93b1, Doc2g, Gstp3, Cdk2ap2, Tmem134, ENSMUSG00000097233, Rad9a, Gm30082,
Pold4, Ankrd13d, Lrfn4, Ccs, Ccdc87, Ctsf, Actn3, Zdhhc24, Dpp3, Peli3, B4gat1, Gm50388, Rab1b, Sf3b2, Gm50203, ENSMUSG00000118263, Cst6, 4930481A15Rik, ENSMUSG00000051133, Drap1, AI837181, Gm25432, Ccdc85b, Gm31166, Rnaseh2c,
Sipa1, Fam89b, Znrd2, Gm50387, Scyl1, ENSMUSG00000098462, Gm37376, ENSMUSG00000098543, Pola2, Mrpl49, Fau, Znhit2, Tm7sf2, Sac3d1, ENSMUSG00000084742, ENSMUSG00000083458, Mir192, Mir194-2, Ehd1, Gm14963, Gm50198, Sf1, ENSMUSG00000079467, Pygm, Rasgrp2,
Slc22a12, Gm53015, Kcnk4, Gpr137, Bad, Dnajc4, Naa40, ENSMUSG00000099923, ENSMUSG00000118280, ENSMUSG00000087830, Nxf1, Tmem223, Gm50139, Mta2, ENSMUSG00000114220, Scgb1a1, Gm50346, Fads2, Fen1, Tmem258, Ddb1, Tkfc, Pepf, Cd5, Tmem132a,
Ms4a20, Ms4a1, Ms4a6c, ENSMUSG00000099757, Ms4a2, Or4d10b, Or4d10, Or5a21, Or9q1, Mir496b, Vps13a, ENSMUSG00000046388, Foxb2, Gm50276, Pcsk5, D030056L22Rik, ENSMUSG00000088601, ENSMUSG00000053279, 1110059E24Rik, Abhd17b, Trpm3, ENSMUSG00000098739, Gm50136, Fxn, Pgm5,
Foxd4, Kank1, Vldlr, Pum3, ENSMUSG00000089952, Slc1a1, Cd274, Ric1, A930007I19Rik, Gm50373, Dkk1, Prkg1, 9130016M20Rik, Asah2, Sgms1os1, ENSMUSG00000117664, Gm29946, Lipn, Gm50239, Fas, Ch25h, Gm26902, Slc16a12, ENSMUSG00000117990, Hectd2,
Ppp1r3c, Gm50112, Fgfbp3, A330032B11Rik, Gm38345, Exoc6, Cyp26a1, Tbc1d12, Cyp2c55, ENSMUSG00000093303, Gm16027, Zfp518a, Mir8092, Blnk, Tll2, Pik3ap1, Pgam1, Golga7b, R3hcc1l, Gm34636, ENSMUSG00000092871, Mir5114, Hif1an, 1700039E22Rik, Kazald1,
Btrc, ENSMUSG00000114673, Poll, Dpcd, Nfkb2, 4833438C02Rik, Psd, Slc68a1, Arl3, Sfxn2, Nt5c2, Neurl1a, Gsto2, Sorcs1, Gm50302, Gm16299, Gpam, ENSMUSG00000118099, Acsl5, Habp2, Casp7, Gm32492, ENSMUSG00000067063, Gm50271, Atrnl1,
Gfra1, Pnliprp2, Hspa12a, Mir3086, Gm50440, Emx2os, Fam204a, Prlhr, ENSMUSG00000117790, Nanos1, Dennd10, Sfxn4, Gm4242, Suv39h2, 1700080N15Rik, ENSMUSG00000087355, Prpf18, Bend7, Sephs1, Phyh, ENSMUSG00000086430, Ccdc3, Proser2, Gm38386, Gm13389,
Gm13219, Gm13256, Gata3, ENSMUSG00000025783, Gata3un, ENSMUSG00000075534, Mir669a-2, Mir669c, Mir297c, ENSMUSG00000077095, ENSMUSG00000077104, ENSMUSG00000092961, Mir297b, Mir466d, ENSMUSG00000088833, ENSMUSG00000092697, ENSMUSG00000095699, Prkcq, Gm13293, Gm37975, Il2ra, Il15ra, Pter, Trdmt1, Vim,
Gm38105, ENSMUSG00000104106, ENSMUSG00000087086, Gm13330, ENSMUSG00000086340, ENSMUSG00000092814, ENSMUSG00000086882, 4930426L09Rik, Pip4k2a, Ptf1a, Ptf1aos, Gm13362, Enkur, Thnsl1, Gpr158, Gad2, Nxph2, Il36g, Il36a, Gm27193, Cacna1b, Ehmt1, Zmynd19, Dph7, Rnf208,
Lrrc26, Grin1os, Man1b1, Dpp7, Sapcd2, Edf1, Mamdc4, Ajm1, Kcnt1, ENSMUSG00000087595, Dnlz, ENSMUSG00000086779, Snapc4, Gm13563, Gm13358, Egfl7, Gm20532, Surf6, Med22, Rpl7a, Gm23969, Rexo4, Adamts13, Mymk, Dbhos,
AA645442, Fcnb, Olfm1, Gtf3c5, Gm13385, ENSMUSG00000083115, Ttf1, ENSMUSG00000089597, Gm13401, Cercam, ENSMUSG00000039798, Odf2, Set, Zdhhc12, Endog, Phyhd1, Dolpp1, Gm32316, ENSMUSG00000075416, 1700001O22Rik, Asb6, Prdm12, Nup214, Gm13609, ENSMUSG00000050592,
Plpp7, Prrc2b, Naif1, Gm37169, ENSMUSG00000085397, Niban2, Gm13523, Slc2a8, Angptl2, Ralgps1, Zbtb43, Gm38011, Mvb12b, C230014O12Rik, ENSMUSG00000084908, Hspa5, Gm13448, ENSMUSG00000083533, Gm43128, 9030204H09Rik, Rabgap1, Zbtb26, Strbp, Crb2, Dennd1a,
Lhx2, Gm25081, ENSMUSG00000095278, Nr5a1, Gm13474, Gm18791, Vmn2r-ps2, Kynu, Arhgap15, Zeb2os, ENSMUSG00000098367, ENSMUSG00000099117, ENSMUSG00000100135, Gm13481, ENSMUSG00000082114, Kif5c, Lypd6b, ENSMUSG00000088825, Lypd6, Gm13491, Nmi, Tnfaip6, Arl5a, A430018G15Rik, Cacnb4,
Gm25898, Kcnj3, Gpd2, ENSMUSG00000054181, Gm13546, Acvr1, Upp2, Gm13551, Tanc1, ENSMUSG00000087181, ENSMUSG00000086578, ENSMUSG00000083195, Gm13582, Psmd14, Tbr1, Slc4a10, Gm13564, Gca, Gm13590, ENSMUSG00000085029, Kcnh7, Grb14, Klhl41, Klhl23, Mettl5,
ENSMUSG00000085735, Ubr3, Gad1, Gad1os, Gorasp2, Gm26558, Gm13632, Dcaf17, Mettl8, Cybrd1, Dync1i2, Hat1, ENSMUSG00000064263, Gm13647, Itga6, Cdca7, Pex13-ps, ENSMUSG00000084213, ENSMUSG00000086546, Chrna1, Chn1os1, ENSMUSG00000085387, ENSMUSG00000084791, Hoxd11, ENSMUSG00000052371,
Mir10b, ENSMUSG00000084574, E030042O20Rik, Agps, Ift70a1, Pde11a, Osbpl6, Fkbp7, Cwc22, Gm14460, Ube2e3, Itga4, Cerkl, Itprid2, Gm13674, Nup35, Zc3h15, ENSMUSG00000081801, Fam171b, Gm13711, Gm52948, Btbd18, Selenoh, ENSMUSG00000097187, Serping1,
Ube2l6, Rtn4rl2, Ssrp1, P2rx3, Cnot12, Or5ak25, Gm49332, Or8u9, Or4c117, Or4a81, Or4a47, Or4c10b, Or4c35, ENSMUSG00000085471, Fnbp4, Kbtbd4, Ndufs3, Psmc3, Ddb2, Ckap5, Creb3l1, Phf21a, Mapk8ip1, ENSMUSG00000085261, Chst1,
Prdm11, Trp53i11, Mir129-2, Mir129b, Mir670, Gm13793, Lrrc4c, Pamr1, Slc1a2, Apip, Pdhx, Abtb2, Lmo2, A930018P22Rik, Gm13885, Tcp11l1, Depdc7, Qser1, Prrg4, ENSMUSG00000098946, ENSMUSG00000099166, ENSMUSG00000099243, Wt1, Wt1os, Elp4,
Dnajc24, ENSMUSG00000074981, Gm13902, Platr8, Or4f6, Or4f61, Emc4, Katnbl1, ENSMUSG00000105821, Scg5, Actc1, Aqr, Gm13973, ENSMUSG00000087910, Gm13981, ENSMUSG00000081842, Rasgrp1, Thbs1, Gpr176, Ankrd63, Plcb2, Inafm2, Knstrn, Bahd1, Ccdc32,
Gchfr, ENSMUSG00000082369, Oip5os1, Gm25857, Itpka, Tyro3, Mga, Gm23858, Mapda, Lcmt2, Serinc4, Mfap1b, Spg11, Sord, Duoxa1, Bloc1s6, Bloc1s6os, Ctxn2, Fbn1, Fgf7, Dtwd1, Fam227b, Hdc, Ap4e1, Blvra,
Dusp2, Adra2b, Gpat2, Fahd2a, Mall, Mtln, Gm23101, Gm14010, Gm14011, Tmem87b, Fbln7, Polr1b, ENSMUSG00000087528, Il1a, Gm25703, Il1b, ENSMUSG00000086637, F830045P16Rik, Snrpb, Vps16, Pced1a, Ubox5, Fastkd5, Lzts3, ENSMUSG00000089662,
Atrn, ENSMUSG00000085566, Gfra4, Cenpb, Spef1, Cdc25b, Mavs, 5330413P13Rik, Rassf2, Gm14052, Slc23a2, Gm14051, Prokr2, Gpcpd1, AU019990, Gm22245, Bmp2, Gm14210, Gm26227, ENSMUSG00000085383, Gm36967, Snap25, Jag1, Sptlc3, Flrt3,
ENSMUSG00000083274, ENSMUSG00000086450, Gm11673, Dstn, Slc24a3, Gm14093, ENSMUSG00000001768, Ralgapa2, Gm14114, ENSMUSG00000086509, 6430503K07Rik, Foxa2, Sstr4, Thbd, Nxt1, Gm14132, Syndig1, ENSMUSG00000074737, Zfp1004, Zfp442, Zfp345, ENSMUSG00000086407, Ninl, Sdcbp2, Defb29,
ENSMUSG00000089684, Mcts2, ENSMUSG00000082318, Ccm2l, Plagl2, Nol4l, Efcab8, Bpifb4, Actl10, Necab3, Chmp4b, ENSMUSG00000084897, 2310005A03Rik, Pigu, Mir695, Ggt7, ENSMUSG00000085010, ENSMUSG00000085317, Gss, Gm17581, Procr, Cep250, Nfs1, Romo1, ENSMUSG00000076231,
ENSMUSG00000081751, Norad, Gm14169, Myl9, Dsn1, Samhd1, Rbl1, Gm14287, Blcap, Vstm2l, 2010009K17Rik, Tgm2, Gm23925, Snhg11, Adig, Slc32a1, Gm14204, Actr5, Sack1d, Srsf6, L3mbtl1, Sgk2, Mybl2, Gtsf1l, Serinc3,
0610039K10Rik, Pkig, Ccn5, Kcnk15, Tomm34, Stk4, Gm11455, Kcns1, Wfdc5, Semg1, Slpi, Sdc4, ENSMUSG00000088226, Ube2c, ENSMUSG00000086453, Ctsa, Neurl2, Pltp, Mmp9, Slc12a5, Cd40, 1700025C18Rik, Gm14397, Cdh22, Gm25569,
Slc35h1, Zfp663, Trp53rka, Eya2, Gm28163, Gm11461, Ncoa3, Gm11464, ENSMUSG00000088926, ENSMUSG00000085618, Gm11468, Prex1, Trp53rkb, Ptgis, Snai1, Ube2v1, ENSMUSG00000085914, ENSMUSG00000085411, Ripor3, Gm14236, Gm22704, Mir7004, Atp9a, ENSMUSG00000052368, Gm14258,
4930529I22Rik, Tshz2, Cyp24a1, Gm14637, Dok5, Gm14272, Gm14271, Aurka, Cstf1, Cass4, Tfap2c, Bmp7, ENSMUSG00000087442, Ctcfl, ENSMUSG00000087382, Zbp1, Pmepa1, Rab22a, Ppp4r1l-ps, Mir6340, Npepl1, Gm20721, Tubb1, Gm14325, Gm14326,
Sycp2, Cdh4, Lsm14b, Mtg2, Hrh3, Lama5, Rps21, Mir3091, Cables2, Rbbp8nl, Mrgbp, Mir124a-3, ENSMUSG00000098051, Nkain4, Gm14341, Ppdpf, Ptk6, Gmeb2, Stmn3, Gm25879, Sox18, Gm38298, Gm23592, Zc2hc1a, Hey1,
ENSMUSG00000088229, C030034L19Rik, Gm17806, Gm16337, Gm6236, Pmp2, Fabp12, Impa1, E2f5, Rbis, Ca13, Mir124a-2, Cyp7b1, Pde7a, Trim55, ENSMUSG00000048106, Mir7007, Nlgn1, Eif5a2, 1700112D23Rik, ENSMUSG00000085702, Gm38197, Actrt3, Sec62, Gpr160,
Prkci, Mir7008, Cldn11, Zmat3, Ccdc39, Fxr1, Gm43077, Gm42692, Gm42693, ENSMUSG00000105101, 1700017M07Rik, ENSMUSG00000093499, ENSMUSG00000106096, Zfp267, Qrfpr, Gm42208, Bbs7, Trpc3, Fgf2, Afg2a, Nudt6, 4930594O21Rik, ENSMUSG00000087457, Fat4, ENSMUSG00000086181,
Intu, Slc25a31, ENSMUSG00000106000, ENSMUSG00000105297, Gm37533, Pcdh10, 2610316D01Rik, Gm29741, Pcdh18, Slc7a11, ENSMUSG00000102715, Gm37209, ENSMUSG00000077420, Ndufc1, Mgst2, Gm38000, Foxo1, Gm30173, Gm30292, Supt20, Sertm1, Nbea, ENSMUSG00000077710, Gm26671, Commd2,
ENSMUSG00000105003, 1700007F19Rik, ENSMUSG00000104586, Gm20128, Selenot, Clrn1, ENSMUSG00000036381, Igsf10, Gm38186, Gm18427, ENSMUSG00000103905, Gm37037, ENSMUSG00000103641, Ptx3, Lxn, Gm17641, Ift80, Gm37380, Platr10, Ppid, Gria2, Ctso, ENSMUSG00000102514, Plrg1, ENSMUSG00000103261,
Fhdc1, ENSMUSG00000106508, Btf3-ps12, Mab21l2, Gm37025, Gm37207, Cd1d2, Cd1d1, Gm37855, Kirrel1, Fcrl2, Fcrl1, Etv3l, Arhgef11, ENSMUSG00000093230, Ntrk1, Crabp2, Mex3a, Rxfp4, Rit1, Gm43713, Ash1l, Dap3, Fdps, ENSMUSG00000105204,
Trim46, Krtcap2, Slc50a1, Efna1, ENSMUSG00000086389, Adam15, Zbtb7b, Cks1b, Gm8969, Hax1, Gm19710, Jtb, Slc39a1, Dennd4b, ENSMUSG00000105350, Gm16048, Npr1, S100a16, Gm24593, Gm42674, S100a5, S100a7a, S100a8, S100a9, Lce6a,
Crnn, S100a11, S100a10, Rorc, Tuft1, ENSMUSG00000085250, Cgn, Rfx5, Pi4kb, Pip5k1a, Anxa9, Cers2, ENSMUSG00000093424, Gm42672, Ctsk, Ctss, Hmgb1-ps5, Mir7014, Ecm1, Rprd2, Prpf3, Gm26594, Mrps21, C920021L13Rik, BC028528,
H2ac21, Gm15444, ENSMUSG00000095701, ENSMUSG00000095513, Gm43534, ENSMUSG00000095260, ENSMUSG00000098392, Ankrd34a, Itga10, Bcl9, Fmo5, Sec22b, Gm15999, Notch2, Gm42819, ENSMUSG00000085121, Gm42868, Man1a2, Ttf2, Gm43467, Igsf3, Gm42939, Gm42941, Mab21l3, Gm43242,
Gm42682, Sycp1, Dennd2c, ENSMUSG00000054379, Olfml3, Gm10964, Phtf1, Phtf1os, ENSMUSG00000088016, Gm42702, Gm43260, Slc16a1, Gm29572, Tafa3, ENSMUSG00000106105, Cttnbp2nl, Rap1a, ENSMUSG00000074344, I830077J02Rik, Chil5, Gm43709, Gm38244, Dennd2d, ENSMUSG00000050179, Kcna2,
A630076J17Rik, Kcnc4, Slc6a17, ENSMUSG00000106426, Gstm5, 4933431E20Rik, ENSMUSG00000105872, Gstm2, Gm12502, ENSMUSG00000087357, Sypl2, Gm43099, Clcc1, Gpsm2, Aknad1, Stxbp3, Prpf38b, Gm12535, Prmt6, ENSMUSG00000105509, Rnpc3, Col11a1, S1pr1, Gm9889, ENSMUSG00000105729,
Cdc14a, Sass6, Trmt13, ENSMUSG00000092666, Gm23432, Gm43300, Rwdd3, ENSMUSG00000084674, Abca4, Gclm, Dnttip2, ENSMUSG00000057359, Mir760, ENSMUSG00000105057, Fnbp1l, ENSMUSG00000106562, Pde5a, Gm10959, Myoz2, ENSMUSG00000105784, Ugt8a, Gm43005, ENSMUSG00000086679, Gm42972, ENSMUSG00000105116,
Gm42525, Gm43355, Tifa, Fam241a, Elovl6, Gm35986, 6330410L21Rik, Sec24b, Col25a1, Etnppl, Gm43351, Lef1, ENSMUSG00000106268, Gm42872, Gm22322, Gm23196, ENSMUSG00000105595, Gm23011, Cxxc4, Cenpe, Bdh2, Gm5281, ENSMUSG00000106439, 1700006H20Rik, Gm42610,
Dnajb14, Gm40155, Gm43088, Gm43691, 0610031O16Rik, Adh1, Gm16559, Adh4, Tspan5, Stpg2, Unc5c, ENSMUSG00000089737, Gbp5, Gm43802, Gm24457, Gm38006, Clca3a2, Clca4b, Ccn1, ENSMUSG00000097183, 2410004B18Rik, Syde2, Dnai3, Spata1, Gng5,
Rpf1, Gm16325, ENSMUSG00000105529, Gm23131, Gm43573, Gm43572, Gm42647, Gm10287, Gm26468, 4930555A03Rik, Ptgfr, Gm43618, ENSMUSG00000105698, Zzz3, Gm43857, Pigk, St6galnac5, 4930482G09Rik, ENSMUSG00000058508, 5730460C07Rik, Gm25757, Gm42541, Cryz, Tyw3, Gm38139,
Gm43527, 1810013D15Rik, Cth, Tmem68, Tgs1, 2210414B05Rik, Sdr16c6, 8430436N08Rik, ENSMUSG00000096388, Rab2a, Chd7, ENSMUSG00000086233, ENSMUSG00000092724, Plekhf2, Ndufaf6, Virma, Rad54b, Fsbp, Gm11823, Gm11837, Necab1, Cngb3, Cpne3, Wwp1, Gm25977,
Usp45, Pnisr, Klhl32, Fut9, Epha7, Map3k7, Pnrc1, Rngtt, Gm11934, ENSMUSG00000088338, Slc35a1, Cfap206, ENSMUSG00000082709, Mob3b, Rigi, 4930509K18Rik, 4933428C19Rik, Smu1, Aqp7, Ube2r2, Ubap2, Gm26049, Cntfr, Atp8b5, Rusc2,
Fam221b, Tmem8b, ENSMUSG00000083417, Clta, Rnf38, Zcchc7, Polr1e, Fbxo10, Tomm5, ENSMUSG00000088892, Shb, Gm12408, Gm829, Aldh1b1, Ccdc180, Tmod1, ENSMUSG00000082242, Nans, Gm22247, Coro2a, Gm568, Galnt12, Mir1958, Tex10, Msantd3,
Tmeff1, Acnat1, Zfp189, Mrpl50, Pgap4, Rnf20, Smc2, Smc2os, Or13d1, Nipsnap3a, Zfp462, Gm22150, Klf4, Gng10, Gm12593, Gm12596, ENSMUSG00000083979, Susd1, ENSMUSG00000046145, Mup6, Pole3, 4933430I17Rik, Rgs3, Col27a1, Whrn,
Tmem268, Tex48, Tnfsf8, Gm11217, Brinp1, Gm11228, Dmac1, Ptprd, ENSMUSG00000110373, Gm11260, ENSMUSG00000087540, Nfib, Gm11268, ENSMUSG00000086293, Zdhhc21, Cer1, Ttc39b, Gm12417, Rraga, Slc24a2, Mir491, Ifna9, ENSMUSG00000078480, Gm13283, Ifna11,
ENSMUSG00000087659, Mir6402, Tusc1, ENSMUSG00000085931, Mysm1, ENSMUSG00000086251, Gm12708, Nfia, 0610025J13Rik, Patj, Usp1, ENSMUSG00000070891, Gm37556, Foxd3, Itgb3bp, Ror1, ENSMUSG00000081553, E130102H24Rik, 0610043K17Rik, Gm12798, Dnajc6, Dynlt5, BB031773, Mier1, Gm25877,
Plpp3, Gm37253, Usp24, Tmem61, Pars2, Ttc4, Fam151a, Cdcp2, Tmem59, Tceanc2, Lrrc42, Ift25, Glis1, ENSMUSG00000087195, Lrp8os3, Lrp8os2, Czib, Scp2, Zyg11b, Gpx7, 8030443G20Rik, ENSMUSG00000088014, Eps15, Rnf11, Dmrta2,
ENSMUSG00000085256, Bend5, Spata6, Gm28864, Mknk1, Dmbx1, Gm12951, Gpbp1l1, Ccdc17, C530005A16Rik, Zswim5, Plk3, ENSMUSG00000096280, Gm12828, ENSMUSG00000087228, Slc6a9, B4galt2, Gm12841, Atp6v0b, Artn, Med8, Szt2, Elovl1, Cdc20, Tmem125,
Ebna1bp2, Cfap57, Or10ak16, Or10ak8, Gm12862, Gm12866, Slc2a1, Svbp, Ybx1, Gm37817, Ppih, Ccdc30, Ppcs, Zmynd12, Foxo6, Foxo6os, Gm8439, Cited4, Rims3, Smap2, Col9a2, Cap1, Mycl, Trit1, Hpcal4,
Pabpc4, Mir6398, Akirin1, ENSMUSG00000054304, Gm12903, Mtf1, Epha10, Rspo1, Gm32371, Csf3r, Lsm10, Eva1b, Gm25323, Adprs, Ago4, 5730409E04Rik, Tfap2e, AU040320, Ncdn, Gm24161, Zmym1, ENSMUSG00000082047, Gjb4, ENSMUSG00000087470, Csmd2,
Ak2, Sync, Rbbp4, Zbtb8os, Zbtb8a, Bsdc1, Hdac1, Fam167b, Iqcc, Txlna, Kpna6, Tmem39b, Gm12967, ENSMUSG00000099322, Ptp4a2, ENSMUSG00000073753, Spocd1, 1700003M07Rik, Tinagl1, Pum1, Ptpru, Srsf4, Gm37711, Taf12, Rab42,
Snora73a, Snhg3, ENSMUSG00000096350, Gm12999, Ptafr, Rpa2, Themis2, Fgr, Sytl1, ENSMUSG00000083241, Nudc, ENSMUSG00000093886, Gpn2, Gm22523, Lin28a, Crybg2, Cd52, Zfp593, Fam110d, Pdik1l, Extl1, Selenon, Ncmap, Stpg1, Grhl3,
ENSMUSG00000088179, Gm13000, Pnrc2, Gm13006, Cnr2, Lypla2, E2f2, Tcea3, Gm13013, Htr1d, Kdm1a, Ephb2, C1qc, C1qa, Epha8, ENSMUSG00000085833, Gm13002, ENSMUSG00000070667, Gm13010, Hspg2, Rap1gap, Ece1, ENSMUSG00000085823, Eif4g3, Sh2d5,
Ddost, AB041806, Fam43b, ENSMUSG00000083326, Mul1, Camk2n1, Tmco4, Gm16287, Gm52956, Ubr4, Iffo2, ENSMUSG00000094359, Gm21969, Mir7020, Pax7, ENSMUSG00000087646, Gm13028, Gm13027, ENSMUSG00000086960, Gm13026, ENSMUSG00000086159, ENSMUSG00000095878, 4930515B02Rik, Padi2, Mfap2,
Crocc, Szrd1, Gm13055, Epha2, Gm13074, Srarp, Tmem82, Casp9, Efhd2, Gm29367, Fhad1os1, 4930455G09Rik, Gm13062, Kazn, ENSMUSG00000110067, ENSMUSG00000081838, Gm38074, Tnfrsf8, Gm13224, ENSMUSG00000082195, Gm13245, Gm13142, Zfp984, Gm20707, Miip,
Fv1, Mfn2, Mthfr, Clcn6, Fbxo44, Fbxo2, Ubiad1, Angptl7, Exosc10, Srm, Tardbp, Dffa, Cenps, Pgd, Kif1b, Ube4b, Ctnnbip1, Gm24381, Gm53001, Slc2a7, Rere, ENSMUSG00000089292, ENSMUSG00000085097, Park7, Per3,
Vamp3, Gm37141, Thap3, Espn, Rpl22, Trp73os, Tprg1l, Megf6, ENSMUSG00000084987, Ttc34, Tnfrsf14, Pank4, Plch2, Rer1, Morn1, Prkcz, Tmem52, Slc35e2, Mib2, Fndc10, Ssu72, Tmem278, Aurkaip1, Dvl1, Ints11,
Cptp, Ube2j2, Sdf4, Mir429, Ttll10, Gm13648, Agrn, Noc2l, Samd11, ENSMUSG00000111895, Cyp51, ENSMUSG00000083921, Cdk14, Gtpbp10, Zfp804b, ENSMUSG00000086528, Sri, Gm23993, Grm3, Gm6586, Speer1c, Gm42680, Gm42676, Sema3e, Gm42445,
Gm9758, Gm52805, Speer4cos, Gm42451, Hgf, Gm43489, Gnai1, Magi2, 4921504A21Rik, ENSMUSG00000105036, Rsbn1l, Ptpn12, Gm43215, Fam185a, Ccdc146, Reln, ENSMUSG00000105029, Lhfpl3, Snhg26, Fastk, Mir671, Smarcd3, Prkag2os2, 2900005J15Rik, Gm19088,
Xrcc2, ENSMUSG00000105422, Gm43776, ENSMUSG00000086505, Paxip1, Gm43611, En2, Cnpy1, Rbm33, 9530036O11Rik, Nom1, Mnx1, ENSMUSG00000105999, Gm42450, Tyms, Selenoi, Otof, Kcnk3, Slc35f6, Mir5625, Dpysl5, Agbl5, Tcf23, Slc30a3, Gm9924,
Trim54, Ucn, ENSMUSG00000101678, Gtf3c2, Zfp513, Fndc4, Gpn1, ENSMUSG00000107142, Gm43660, AI839979, Gm43809, ENSMUSG00000088514, Gm43811, ENSMUSG00000107277, Gm2420, Prr14l, Ywhah, Spon2, Ctbp1, ENSMUSG00000092275, Fgfr3, ENSMUSG00000106896, Letm1, Nsd2, Mir7024,
Nicol1, Gm43459, Gm25918, Zfyve28, Cfap99, Gm42867, Msantd1, Trmt44, Gm15650, Sh3tc1, Ablim2, Sorcs2, Grpel1, 2210406O10Rik, D5Ertd579e, Bloc1s4, Gm43701, Gm40318, ENSMUSG00000088707, Jakmip1, LOC139432821, Crmp1, Nsg1, Wdr1, Gm22779,
Clnk, Gm4754, ENSMUSG00000107259, ENSMUSG00000107193, Fbxl5, Gm43182, Bst1, Fgfbp1, Gm42982, ENSMUSG00000105136, Ldb2, D5Ertd615e, Qdpr, Lap3, Gm43092, Slit2, ENSMUSG00000092309, Gm20475, Gm43830, Kcnip4, Ppargc1a, Dhx15, 9230114K14Rik, Sod3, Pi4k2b,
ENSMUSG00000105054, 5033403H07Rik, Slc34a2, ENSMUSG00000090642, Gm40304, Rbpj, Cckar, Gm18901, Pgcka1, Pgm2, Gm43721, Gm42565, Tmem156, Gm43628, Gm43289, Ugdh, Pds5a, Rhoh, ENSMUSG00000106768, Gm43323, Rbm47, Gm26725, Gm43790, Gm43792, Gm43343,
ENSMUSG00000082420, Limch1, ENSMUSG00000085363, Gm42466, 4930425K10Rik, Grxcr1, ENSMUSG00000093129, Kctd8, Gabra2, Gabrb1, ENSMUSG00000105489, Commd8, Slc10a4-ps, Slain2, ENSMUSG00000052154, Slc10a4, Gm17207, Spata18, Snora26, Dancr, Gm43416, ENSMUSG00000107009, Fip1l1, Gm18593, Gsx2,
Pdgfra, Gm42802, Gm42803, Gm18345, Gm42800, Kit, Gm43102, ENSMUSG00000107061, Gm28865, Kdr, Pdcl2, 4930432L08Rik, Ppat, Paics, ENSMUSG00000087541, ENSMUSG00000085858, Rest, ENSMUSG00000107232, Epha5, Gm43532, Stap1, Tmprss11b, Gm43057, Grsf1, Mkrn1-ps1,
Cxcl3, Gm43086, Ereg, Gm19610, Areg, Uso1, Cxcl10, Septin11, Gm43173, 2010109A12Rik, Ccni, Anxa3, Gm42602, Gm42601, Gm33370, Paqr3, Gm2861, Prdm8, ENSMUSG00000045238, Bmp3, Gm35394, ENSMUSG00000090006, ENSMUSG00000084445, Hnrnpdl, Gm9932,
Sec31a, Gm15777, Mrps18c, Helq, Gm43511, Gpat3, Cds1, Gm17978, ENSMUSG00000106586, ENSMUSG00000104684, Gm15844, Gm25721, Aff1, Klhl8, Gm43333, Dmp1, Spp1, Thoc2l, Zfp951, ENSMUSG00000106438, Lrrc8c, Rps15a-ps5, Gm42915, Gm32973, Gm17304,
Zfp644, Gm28039, ENSMUSG00000106301, Cdc7, Ube2d2b, Pcgf3, Cplx1, Fgfrl1, Rnf212, ENSMUSG00000106028, Zfp1007, Gm15446, Zfp932, ENSMUSG00000097863, Plcxd1, Zfp605, Pxmp2, Lrcol1, Gm32996, Ddx51, Noc4l, Mir7026, ENSMUSG00000095178, Ep400, Gm15559,
Pus1, Chek2, Hscb, Ttc28, Mir701, Gm42780, Gm43677, ENSMUSG00000099130, C130026L21Rik, Gm42488, ENSMUSG00000104538, Asphd2, 1700034G24Rik, Grk3, 2900026A02Rik, ENSMUSG00000104705, Gm43353, Mir7229, Aym1, Cmklr1, Tmem119, Gm43335, Gm43336, Usp30, Kctd10,
Ube3b, Mmab, Mvk, ENSMUSG00000086302, Trpv4, Mir7028, 4930515G01Rik, ENSMUSG00000107256, 4930519G04Rik, ENSMUSG00000106838, Cabp1, Srsf9, A930005G22Rik, Sirt4, Gm14508, Gm13842, Gm13838, ENSMUSG00000086945, Hspb8, Gm43637, Pebp1, Gm37028, Fbxo21, ENSMUSG00000088085, Tesc,
Gm42545, Gm43785, Gm43788, Gm43275, Gm43274, Gm43784, Gm7538, Tbx3, ENSMUSG00000107063, Slc8b1, Dtx1, Oas2, Oas3, Gm43069, Oas1f, Oas1g, Oas1a, Oas1d, Rpl6, Gm26205, Aldh2, Gm42879, Sh2b3, ENSMUSG00000104872, Pheta1
